BIOCARTA_RELA_PATHWAY
Homo sapiens, MSigDB C2, Enrichment Map gene sets

Genes (15):
RIPK1, CHUK, NFKBIA, FADD, IKBKB, TNFRSF1A, IKBKG, TNFRSF1B, TRAF6, TNF, TRADD, CREBBP, RELA, EP300, NFKB1
